Organism: Homo sapiens
Source: Harmonizome dataset Pathway Commons Protein-Protein Interactions
Set type: interacting protein
Association: protein-protein associations from low-throughput or high-throughput protein-protein interaction data
Measurement: association by data aggregation

Genes (91):
- TRIM63 (tripartite motif containing 63)
- FARSB (phenylalanyl-tRNA synthetase subunit beta)
- UBA1 (ubiquitin like modifier activating enzyme 1)
- GINS3 (GINS complex subunit 3)
- DCAF17 (DDB1 and CUL4 associated factor 17)
- VHL (von Hippel-Lindau tumor suppressor)
- ESD (esterase D)
- MCC (MCC regulator of Wnt signaling pathway)
- DDB1 (damage specific DNA binding protein 1)
- LRRK1 (leucine rich repeat kinase 1)
- ALDH9A1 (aldehyde dehydrogenase 9 family member A1)
- RIPK2 (receptor interacting serine/threonine kinase 2)
- NANS (N-acetylneuraminate synthase)
- GH1 (growth hormone 1)
- COPA (coat protein complex I subunit alpha)
- PPP4R3B (protein phosphatase 4 regulatory subunit 3B)
- TGM2 (transglutaminase 2)
- SMURF2 (SMAD specific E3 ubiquitin protein ligase 2)
- PAK2 (p21 (RAC1) activated kinase 2)
- PRKDC (protein kinase, DNA-activated, catalytic subunit)
- STAT3 (signal transducer and activator of transcription 3)
- UCHL5 (ubiquitin C-terminal hydrolase L5)
- FKBP4 (FKBP prolyl isomerase 4)
- LTA4H (leukotriene A4 hydrolase)
- YWHAQ (tyrosine 3-monooxygenase/tryptophan 5-monooxygenase activation protein theta)
- EPB41 (erythrocyte membrane protein band 4.1)
- DCAF11 (DDB1 and CUL4 associated factor 11)
- ABHD14A (abhydrolase domain containing 14A)
- USP14 (ubiquitin specific peptidase 14)
- DCPS (decapping enzyme, scavenger)
- CAPN1 (calpain 1)
- DDB2 (damage specific DNA binding protein 2)
- MCM2 (minichromosome maintenance complex component 2)
- NHERF1 (NHERF family PDZ scaffold protein 1)
- YWHAZ (tyrosine 3-monooxygenase/tryptophan 5-monooxygenase activation protein zeta)
- CYP2E1 (cytochrome P450 family 2 subfamily E member 1)
- ATG5 (autophagy related 5)
- SEPTIN9 (septin 9)
- DCAF5 (DDB1 and CUL4 associated factor 5)
- UBE2V1 (ubiquitin conjugating enzyme E2 V1)
- ASNS (asparagine synthetase (glutamine-hydrolyzing))
- TNIK (TRAF2 and NCK interacting kinase)
- HLA-B (major histocompatibility complex, class I, B)
- PGK1 (phosphoglycerate kinase 1)
- TRAF6 (TNF receptor associated factor 6)
- HSPA9 (heat shock protein family A (Hsp70) member 9)
- LAP3 (leucine aminopeptidase 3)
- IKBKE (inhibitor of nuclear factor kappa B kinase subunit epsilon)
- CAND1 (cullin associated and neddylation dissociated 1)
- GRB2 (growth factor receptor bound protein 2)
- GSS (glutathione synthetase)
- LRRK2 (leucine rich repeat kinase 2)
- ZNG1B (Zn regulated GTPase metalloprotein activator 1B)
- WDTC1 (WD and tetratricopeptide repeats 1)
- PFAS (phosphoribosylformylglycinamidine synthase)
- SHMT2 (serine hydroxymethyltransferase 2)
- TFE3 (transcription factor binding to IGHM enhancer 3)
- CBR1 (carbonyl reductase 1)
- UBC (ubiquitin C)
- NAMPT (nicotinamide phosphoribosyltransferase)
- NRBF2 (nuclear receptor binding factor 2)
- EIF1B (eukaryotic translation initiation factor 1B)
- CNDP2 (carnosine dipeptidase 2)
- ADSL (adenylosuccinate lyase)
- GMPS (guanosine monophosphate synthase)
- VCL (vinculin)
- DDA1 (DET1 and DDB1 associated 1)
- ANKFY1 (ankyrin repeat and FYVE domain containing 1)
- CLDN12 (claudin 12)
- RAP1GDS1 (Rap1 GTPase-GDP dissociation stimulator 1)
- ALDH7A1 (aldehyde dehydrogenase 7 family member A1)
- UBA5 (ubiquitin like modifier activating enzyme 5)
- TIMP2 (TIMP metallopeptidase inhibitor 2)
- PPM1B (protein phosphatase, Mg2+/Mn2+ dependent 1B)
- PRKAA1 (protein kinase AMP-activated catalytic subunit alpha 1)
- SUMO2 (small ubiquitin like modifier 2)
- WARS1 (tryptophanyl-tRNA synthetase 1)
- MDM2 (MDM2 proto-oncogene)
- PA2G4 (proliferation-associated 2G4)
- SRM (spermidine synthase)
- GABARAPL2 (GABA type A receptor associated protein like 2)
- AMBRA1 (autophagy and beclin 1 regulator 1)
- DCAF1 (DDB1 and CUL4 associated factor 1)
- SERPINA1 (serpin family A member 1)
- ETFA (electron transfer flavoprotein subunit alpha)
- LARS1 (leucyl-tRNA synthetase 1)
- IDH3A (isocitrate dehydrogenase (NAD(+)) 3 catalytic subunit alpha)
- HADHA (hydroxyacyl-CoA dehydrogenase trifunctional multienzyme complex subunit alpha)
- FTSJ1 (FtsJ RNA 2'-O-methyltransferase 1)
- PRKAB1 (protein kinase AMP-activated non-catalytic subunit beta 1)
- TARS1 (threonyl-tRNA synthetase 1)

Set: ECHS1
enoyl CoA hydratase, short chain, 1, mitochondrial. The protein encoded by this gene functions in the second step of the mitochondrial fatty acid beta-oxidation pathway. It catalyzes the hydration of 2-trans-enoyl-coenzyme A (CoA) intermediates to L-3-hydroxyacyl-CoAs. The gene product is a member of the hydratase/isomerase superfamily. It localizes to the mitochondrial matrix. Transcript variants utilizing alternative transcription initiation sites have been described in the literature. [provided by RefSeq, Jul 2008] (NCBI Entrez Gene Database, 1892)
Link: http://www.ncbi.nlm.nih.gov/gene/1892
